# acetylation-dependent protein binding

Organism: Gallus gallus
Source: Gene Ontology annotations
Aspect: molecular function
Evidence codes: IEA electronic annotation

Binding to a protein upon acetylation of the target protein.

Genes annotated directly (2):
- BRD2 (bromodomain containing 2): enables, IEA
- EP300 (E1A binding protein p300): enables, IEA

Identifier: GO:0140033
Parent terms: is a modification-dependent protein binding
